Organism: Homo sapiens
Source: Harmonizome dataset GO Biological Process Annotations 2023
Set type: biological process
Association: gene-biological process associations from curated gene annotations
Measurement: association by literature curation

Genes (19):
CCR1, CSF1, EEIG1, IFNG, IL12B, IL17A, IL23A, IL23R, NEDD9, OCSTAMP, POU4F1, POU4F2, PPP3CA, TMEM64, TNF, TNFRSF11A, TNFSF11, TRAF6, TYROBP

Gene list: positive regulation of osteoclast differentiation
Any process that activates or increases the frequency, rate or extent of osteoclast differentiation. (Gene Ontology, GO_0045672)
Link: http://amigo.geneontology.org/amigo/term/GO_0045672
